Organism: Mus musculus
Source: miEAA, GO Annotations indirect mature

microRNAs (12):
- mmu-miR-1981-5p
- mmu-miR-1971
- mmu-miR-3087-3p
- mmu-miR-3470a
- mmu-miR-5127
- mmu-miR-335-5p
- mmu-miR-150-5p
- mmu-miR-188-5p
- mmu-miR-3085-3p
- mmu-miR-3110-5p
- mmu-miR-5125
- mmu-miR-3064-5p

microRNA set: leak channel activity (GO:0022840)
